Pathway: Mitotic Metaphase Anaphase Transition
Species: Rattus norvegicus
Database: Reactome, Enrichment Map gene sets
Identifier: R-RNO-68881.1
Note: members projected from human orthologs

Genes (2):
- Plk1 (polo-like kinase 1)
- Fbxo5 (F-box protein 5)
